# thymine catabolic process

Organism: Dictyostelium discoideum
Source: Gene Ontology annotations
Aspect: biological process
Evidence codes: IBA biological aspect of ancestor; ISS sequence or structural similarity

The chemical reactions and pathways resulting in the breakdown of thymine, 5-methyluracil, one of the two major pyrimidine bases present (as thymidine) in DNA but not found in RNA other than (as ribothymidine) in transfer RNA, where it is a minor base.

Genes annotated directly (2):
- mmsdh (methylmalonate-semialdehyde dehydrogenase): involved in, IBA
- pyd1 (dihydropyrimidine dehydrogenase): involved in, ISS; IBA

Identifier: GO:0006210
Synonyms: thymine breakdown; thymine catabolism; thymine degradation
Parent terms: is a pyrimidine nucleobase catabolic process; is a thymine metabolic process
